# nicotinamide nucleotide metabolic process (GO:0046496)

Organism: Danio rerio
Source: FishEnrichr library GO Biological Process 2018
Set type: genes annotated to a Gene Ontology biological process

Genes (14):
- gapdh (glyceraldehyde-3-phosphate dehydrogenase)
- gapdhs (glyceraldehyde-3-phosphate dehydrogenase, spermatogenic)
- gck (glucokinase (hexokinase 4))
- gpia (glucose-6-phosphate isomerase a)
- gpib (glucose-6-phosphate isomerase b)
- hk1 (hexokinase 1)
- hk2 (hexokinase 2)
- hkdc1 (hexokinase domain containing 1)
- kmo (kynurenine 3-monooxygenase)
- pgk1 (phosphoglycerate kinase 1)
- pkma (pyruvate kinase M1/2a)
- pkmb (pyruvate kinase M1/2b)
- tpi1a (triosephosphate isomerase 1a)
- tpi1b (triosephosphate isomerase 1b)
